Organism: Arabidopsis thaliana
Source: Gene Ontology annotations
Aspect: biological process
Evidence codes: IMP mutant phenotype

Genes annotated directly (2):
- ATO (splicing factor-like protein): acts upstream of or within, IMP PMID:18702672
- MEE5 (Ribosomal protein S5/Elongation factor G/III/V family protein): acts upstream of or within, IMP PMID:18702672

GO term: regulation of embryo sac egg cell differentiation
Any process that modulates the frequency, rate or extent of embryo sac egg cell differentiation.
Identifier: GO:0045694
Synonyms: regulation of female gametophyte egg cell differentiation
Parent terms: is a regulation of cell differentiation; is a regulation of reproductive process
Regulates: regulates embryo sac egg cell differentiation
